# resistance to chemicals: decreased (iron chelators)

Organism: Candida albicans SC5314
Source: Candida Genome Database phenotype annotations

Genes whose perturbation gives this phenotype (14):
- CCC2 (Cu(2+)-transporting P-type ATPase): null, homozygous diploid, classical genetics PMID:12067343
- CTR1 (high-affinity Cu transporter): null, homozygous diploid, classical genetics, sensitivity is rescued by exogenous copper PMID:12777486
- FRP1 (Frp1p): null, homozygous diploid, classical genetics PMID:19623957
- FTR1 (high-affinity iron permease): null, homozygous diploid, classical genetics, pH 6, severe growth defect in the presence of iron chelator bathophenanthroline disulphonate PMID:18503007
- HAP43 (Hap43p): null, homozygous diploid, classical genetics PMID:18503007
- HAP5 (Hap5p): null, homozygous diploid, classical genetics PMID:18503007
- IRO1 (Iro1p): null, heterozygous diploid, classical genetics, heterozygous null mutant is sensitive to iron chelation but homozygous null mutant is not PMID:16237272
- RIM101 (alkaline-responsive transcriptional regulator): null, homozygous diploid, classical genetics, pH 6, severe growth defect in the presence of iron chelator bathophenanthroline disulphonate PMID:18503007; null, homozygous diploid, classical genetics PMID:15554973; null, homozygous diploid, classical genetics, YPD plus 150 micromolar bathophenanthrolinedisulfonic acid ( PMID:20581294
- SNF7 (ESCRT-III subunit protein): null, homozygous diploid, classical genetics, YPD plus 150 micromolar bathophenanthrolinedisulfonic acid ( PMID:20581294
- VPS20 (ESCRT-III subunit protein): null, homozygous diploid, classical genetics, YPD plus 150 micromolar bathophenanthrolinedisulfonic acid ( PMID:20581294
- VPS22 (ESCRT-II subunit protein): null, homozygous diploid, classical genetics, YPD plus 150 micromolar bathophenanthrolinedisulfonic acid ( PMID:20581294
- VPS28 (ESCRT-I subunit protein): null, homozygous diploid, classical genetics, YPD plus 150 micromolar bathophenanthrolinedisulfonic acid ( PMID:20581294
- VPS36 (ESCRT-II subunit protein): null, homozygous diploid, classical genetics, YPD plus 150 micromolar bathophenanthrolinedisulfonic acid ( PMID:20581294
- VPS4 (AAA family ATPase): null, homozygous diploid, classical genetics, YPD plus 150 micromolar bathophenanthrolinedisulfonic acid ( PMID:20581294

Parent terms: is a resistance to chemicals: decreased
